Viral_Cairo08_588genes
Homo sapiens, GeneSigDB

Table S3. List of 482 genes (588 probe sets) differentially expressed by more than 2 folds between HBs and non-tumor livers (NL)  sorted by expression fold change (p < 0.001  FDR = 0.013). Beta-catenin targets and Wnt-pathway related genes are marked in blue.

Tissue: Viral
Study organism: Human
Platform: affy_U133A
Source paper: PMID 19061838, TableS31

Genes (482):
AASS, ABAT, ABCB11, ABHD2, ABLIM3, AC000120.8, AC005035.1, AC068533.7, ACAA1, ACAA2, ACACA, ACACB, ACADL, ACADM, ACADS, ACAT1, ACLY, ACSL1, ACSS3, ADGRA3, ADK, ADM, AGL, AGPAT2, AGXT,
AKR1C3, AKR1D1, ALAS1, ALCAM, ALDOB, ALPL, ANG, ANGEL2, ANGPTL4, ANKRD27, ANO1, ANXA10, APOF, AQP3, ARHGEF26, ARID4B, ASAP2, ASPSCR1, ASS1, AVL9, AZGP1, BAMBI, BBOX1, BCAM, BEX1,
BMERB1, BRD3, C1R, C1RL, C6, C8A, C8B, C8G, C9, CA2, CAMSAP2, CAP2, CBS, CBX1, CBX5, CBX6, CCT3, CD14, CD24P4, CD46, CDA, CDC23, CDC37L1, CDK4, CEP68,
CETN2, CETP, CFHR4, CFP, CHST7, CIDEB, CKAP4, CKB, CLEC1B, CLEC4M, CLIC1, CLMN, COL15A1, COQ8A, CP, CPD, CPEB3, CPT2, CREB3L2, CREM, CRHBP, CRIM1, CRIPTO3, CRP, CS,
CTH, CTPS1, CXCL14, CYP1A2, CYP26A1, CYP2A7, CYP2B6, CYP2C18, CYP2C19, CYP2C8, CYP2D7, CYP2J2, CYP39A1, CYP3A5, CYP4F11, CYP4F2, DAO, DCP2, DCPS, DDHD2, DDT, DENR, DHODH, DHRS1, DHTKD1,
DKK1, DLG5, DLK1, DNASE1L3, DRAM1, DZIP3, ECM1, EEIG1, EHD3, EHMT2, ELP1, EMCN, ENDOG, ENO3, EPCAM, EPHA2, ERG28, ETFDH, ETNPPL, ETS2, ETV1, EXT1, F11, F9, FAAH,
FAHD2A, FAM149A, FASN, FBP1, FCGR2B, FCN2, FCN3, FDFT1, FDPS, FETUB, FKBP1B, FNBP1L, FOXO1, FXR1, FXYD1, GABBR1, GADD45G, GAREM1, GBA3, GCDH, GCGR, GCH1, GHR, GJA1, GLS2,
GLUL, GLYAT, GMNN, GNE, GNMT, GNPAT, GORASP2, GOT1, GPC3, GPD1, GPLD1, GPR88, GRAMD1C, GRAMD4, GREB1, GREM2, GSTT2, GSTZ1, GYS2, HAAO, HABP2, HAGH, HAL, HAO2, HDAC2,
HEATR1, HGD, HGFAC, HIP1, HMGA2, HMGCR, HMGCS1, HMGN4, HP, HPGD, HPX, HRG, HSD17B6, HSP90AB1, HSPA2, HSPB1, ID2, IGF1, IGF2BP2, IGFALS, IGFBP3, IL13RA2, IL1RAP, IL4R, ILF2,
IMPDH2, INHBB, INPP1, INSIG1, ITGA6, ITGAE, JARID2, KCND3, KDM3B, KDM5B, KDM8, KHDC4, KLF6, KMO, LAMC1, LCAT, LEF1, LEPR, LGR5, LONP2, LPA, LPIN2, LRRC1, LYVE1, LYZ,
MAGED1, MAN1C1, MAP2K3, MAP3K14, MAP3K4, MAP3K5, MAP4K4, MARCHF8, MARCKS, MARCO, MASP2, MAT1A, MCAM, MCL1, MCM3, MEG3, MFAP3L, MFF, MGLL, MINPP1, MLEC, MMP11, MMUT, MPC1, MPZL1,
MRPS27, MT1M, MTR, MUSTN1, MYOM1, N4BP2L1, NAMPT, NAMPTP1, NAP1L1, NAT2, NCOA3, NDN, NDRG2, NFIL3, NNMT, NNT, NQO2, NR1I2, NR1I3, NRG1, NSDHL, NUDT3, NUP133, NUP37, OBSL1,
OGDHL, OSBPL1A, PALLD, PAPSS1, PAPSS2, PCK1, PCK2, PDCD2, PDGFA, PDLIM5, PDXK, PDZK1, PEG10, PEMT, PFKFB1, PFKM, PIEZO2, PLAAT3, PLAG1, PLG, PLGLB2, PLVAP, PLXNC1, PMS1, PODXL,
POLR1D, PON1, PPARGC1A, PPP1CC, PPP1R1A, PPP1R2, PRG4, PRKCA, PRKD1, PRODH, PRR15L, PRUNE1, PSMD10, PSMD4, PTH1R, PTS, PXDC1, PZP, R3HDM1, RAB27A, RACGAP1, RANGRF, RAP2A, RBM12, RC3H2,
RCL1, RCOR3, RDH16, RELN, RETREG1, RHOBTB1, RIDA, RND3, RNF125, RNF38, RNF43, ROBO1, ROCK2, RP1-99E18.2, RP11-35N6.1, RP11-48B14.2, RP11-499P20.2, RP13-672B3.2, RPA1, RPS6KC1, RRP1B, SAA4, SAC3D1, SARDH, SCD,
SCP2, SDHB, SDS, SEPHS1, SEPTIN2, SEPTIN8, SERPINB8, SERPINE1, SERPINE2, SERPING1, SHBG, SHMT1, SIAH1, SIGIRR, SKAP1, SLC10A1, SLC1A1, SLC1A4, SLC20A1, SLC22A1, SLC22A7, SLC25A15, SLC25A36, SLC26A2, SLC27A2,
SLC27A5, SLC37A4, SLC38A4, SLC3A1, SLC43A3, SLC46A3, SLF2, SLPI, SMARCA4, SMARCC1, SMYD2, SMYD3, SNHG32, SNORA11, SOCS2, SOCS5, SORL1, SOX4, SP3, SPHAR, SQLE, SRD5A1, SRD5A2, SREBF2, ST3GAL6,
STAB1, STAB2, STARD5, SUCLG2, SUCO, SYT17, TACC1, TARBP1, TAT, TBC1D9, TBCE, TBX3, TDO2, TENM1, TENT5A, TFR2, TIA1, TMEM131L, TMEM243, TMF1, TMPRSS2, TNKS, TOMM20, TOR3A, TP53,
TRIB1, TRIB2, TSKU, TSN, TSPYL4, TSPYL5, TUFT1, TULP4, UBAP2, UBAP2L, UGGT1, UGP2, UGT1A9, UNC119B, UTRN, UXS1, VIPR1, VNN1, VPS45, VSIG4, VWF, WFS1, XDH, Y_RNA, ZBTB38,
ZC3H12A, ZFAND5, ZFTA, ZG16, ZGPAT, ZIM2, ZNF189
